# kidney failure

Organism: Saccharomyces cerevisiae S288C
Source: Alliance of Genome Resources disease annotations
Evidence codes: IEA electronic annotation

A kidney disease characterized by the failure of the kidneys to adequately filter waste products from the blood.

Associated genes (5):
- ERV1 (flavin-linked sulfhydryl oxidase): implicated via orthology, IEA based on GFER (Hsa)
- MEP2 (ammonium permease MEP2): marker via orthology, IEA based on Rhcg (Rno)
- MET12 (methylenetetrahydrofolate reductase (NAD(P)H) MET12): implicated via orthology, IEA based on MTHFR (Hsa)
- MET13 (methylenetetrahydrofolate reductase (NAD(P)H) MET13): implicated via orthology, IEA based on MTHFR (Hsa)
- RAD10 (DNA repair protein RAD10): implicated via orthology, IEA based on ERCC1 (Hsa)

Further genes annotated to more specific terms (83):
AAT1, ADK2, AIM14, ALT1, ALT2, ARE1, ARE2, ATG8, BPT1, CAR1, CIT1, CIT2, CIT3, CTA1, CTT1, DFR1, DGA1, DNM1, ECM14, ERG10, EST2, FIS1, FRE5, FRE7, FRE8,
FZO1, GDB1, GEF1, GLO1, GLR1, GPX1, GPX2, GTT2, HEM2, HMG1, HMG2, HMS1, HMX1, HOG1, HOS2, HOS4, HSC82, HSF1, HSP82, HST1, HTA1, HYR1, IZH1, IZH2, IZH3,
KAR2, LRO1, MGM1, MYO1, NOG1, NOP13, NPP1, NPP2, NSG1, NSG2, NSR1, OGG1, PAH1, PEP4, PFF1, PHO8, RTN1, SIR2, SSA1, SSA2, SSA3, SSA4, STE6, TEL1, TOR1,
TOR2, TYE7, VPS30, VPS33, YCF1, YJL163C, YLR001C, ZWF1

Identifier: DOID:1074
Synonyms: kidney failures; kidney insufficiency; renal failure; renal failures; renal insufficiency; renal unsufficiency
Parent terms: is a kidney disease
Child terms with annotated genes: ARC syndrome (1); autosomal dominant tubulointerstitial kidney disease 4 (1); X-linked nephrolithiasis type I (1); acute kidney failure (41); uremia (5); chronic kidney disease (46)
